P2RX2
Homo sapiens, Enrichr library BioPlex 2017

Set type: proteins that physically interact with the named protein or belong to its complex
Resource: http://bioplex.hms.harvard.edu/

Genes (21):
C1QL1, CANX, D2HGDH, DSTYK, EIF2AK3, EPHB4, EVI5L, FKBP7, GALNT11, GXYLT1, HS2ST1, KIAA1586, LRP11, SLC25A46, SLC26A6, SPPL3, STARD3, TUBB3, TUBB8, WDFY3, WFS1
